Organism: Xenopus tropicalis
Source: Gene Ontology annotations
Aspect: molecular function
Evidence codes: IEA electronic annotation

Genes annotated directly (1):
- txndc12 (thioredoxin domain containing 12 (endoplasmic reticulum)): enables, IEA

GO term: protein-disulfide reductase (glutathione) activity
Catalysis of the reaction: 2 glutathione + protein-disulfide = glutathione disulfide+ protein-dithiol.
Identifier: GO:0019153
Synonyms: protein-disulphide reductase (glutathione) activity
Parent terms: is a protein-disulfide reductase activity; is a oxidoreductase activity, acting on a sulfur group of donors, disulfide as acceptor
